GO term: AMPA glutamate receptor clustering
Species: Sus scrofa
Database: Gene Ontology annotations
Description: The glutamate receptor clustering process in which alpha-amino-3-hydroxy-5-methyl-4-isoxazole propionate (AMPA) receptors are localized to distinct domains in the cell membrane.
Identifier: GO:0097113
Synonyms: alpha-amino-3-hydroxy-5-methyl-4-isoxazole propionate selective glutamate receptor clustering; AMPA receptor clustering
Parent terms: is a glutamate receptor clustering; part of postsynaptic membrane organization
Aspect: biological process
Evidence codes: IEA electronic annotation

Genes annotated directly (1):
- NLGN1 (neuroligin 1): involved in, IEA
